fast, calcium ion-dependent exocytosis of neurotransmitter
Homo sapiens, Gene Ontology annotations

The fast, initial phase of calcium ion-induced neurotransmitter release, via exocytosis, into the synaptic cleft. This depends on low affinity calcium sensors and typically begins a fraction of a millisecond after Ca2+ influx, and decays rapidly (1-10ms) with a decay constant of around 5-10ms. The underlying molecular mechanisms of this process are distinct from those of the later, slow phase of release.

Identifier: GO:0098746
Synonyms: synchronous, calcium ion-dependent exocytosis of neurotransmitter
Parent terms: is a calcium ion-regulated exocytosis of neurotransmitter
Aspect: biological process
Evidence codes: IEA electronic annotation; ISS sequence or structural similarity

Genes annotated directly (1):
- SYT1 (synaptotagmin 1): involved in, ISS (occurs in hippocampal neuron); ISS (occurs in hippocampal pyramidal neuron); IEA
